Organism: Homo sapiens
Source: DisGeNET, curated associations
Class: Neoplastic Process

Associated genes (15):
- BCL2 (BCL2 apoptosis regulator): score 0.32; CTD; 2 papers
- ATP6V1B2 (ATPase H+ transporting V1 subunit B2): score 0.30; CTD; 1 papers
- ATP6AP1 (ATPase H+ transporting accessory protein 1): score 0.30; CTD; 1 papers
- CREBBP (CREB binding lysine acetyltransferase): score 0.30; CTD; 1 papers
- EBF1 (EBF transcription factor 1): score 0.30; CTD; 1 papers
- EZH2 (enhancer of zeste 2 polycomb repressive complex 2 subunit): score 0.30; CTD; 1 papers
- KDSR (3-ketodihydrosphingosine reductase): score 0.30; CTD; 1 papers
- IFNA2 (interferon alpha 2): score 0.30; CTD; 1 papers
- MTHFR (methylenetetrahydrofolate reductase): score 0.30; CTD; 1 papers
- MTR (5-methyltetrahydrofolate-homocysteine methyltransferase): score 0.30; CTD; 1 papers
- MYD88 (MYD88 innate immune signal transduction adaptor): score 0.30; CTD; 1 papers
- TNFAIP3 (TNF alpha induced protein 3): score 0.30; CTD; 1 papers
- TYMS (thymidylate synthetase): score 0.30; CTD; 1 papers
- KMT2D (lysine methyltransferase 2D): score 0.30; CTD; 1 papers
- RRAGC (Ras related GTP binding C): score 0.30; CTD; 1 papers

Disease: Lymphoma, Follicular, Grade 1
UMLS: C1956130
